PMC2991480__F5
Homo sapiens, Harmonizome dataset PFOCR Pathway Figure Associations 2024

FC-66 expression of the Ingenuity NFKB Signaling canonical pathway (Pathway Figure Optical Character Recognition, )

Study: PMC2991480
Link: https://pfocr.wikipathways.org/figures/PMC2991480__F5.html
Set type: pathway
Association: protein-pathway associations extracted from figures in published literature
Measurement: association by literature curation

Genes (12):
- NGF (nerve growth factor)
- TGFA (transforming growth factor alpha)
- LTA (lymphotoxin alpha)
- UBE2N (ubiquitin conjugating enzyme E2 N)
- LCK (LCK proto-oncogene, Src family tyrosine kinase)
- ZAP70 (zeta chain of T cell receptor associated protein kinase 70)
- TIRAP (TIR domain containing adaptor protein)
- BMP2 (bone morphogenetic protein 2)
- UBE2V1 (ubiquitin conjugating enzyme E2 V1)
- PLCG2 (phospholipase C gamma 2)
- BMP4 (bone morphogenetic protein 4)
- EGF (epidermal growth factor)
